Organism: Drosophila melanogaster
Source: Gene Ontology annotations
Aspect: biological process
Evidence codes: IBA biological aspect of ancestor; IEA electronic annotation; IMP mutant phenotype; ISS sequence or structural similarity; TAS traceable author statement

Genes annotated directly (3):
- Cpr (Cytochrome P450 reductase): involved in, IBA
- Marc (Mitochondrial amidoxime reducing component): involved in, ISS
- Nos: involved in, TAS PMID:10556972; TAS PMID:11526108; IMP PMID:35663981; IEA; 1 more

GO term: nitric oxide biosynthetic process
The chemical reactions and pathways resulting in the formation of nitric oxide, nitrogen monoxide (NO), a colorless gas only slightly soluble in water.
Identifier: GO:0006809
Synonyms: nitric oxide anabolism; nitric oxide biosynthesis; nitric oxide formation; nitric oxide synthesis
Parent terms: is a biosynthetic process; is a nitric oxide metabolic process
